C32
Homo sapiens, Harmonizome dataset Sanger Dependency Map Cancer Cell Line Proteomics

cell line derived from Melanoma Tumour (Cell Model Passports, SIDM00890)

Link: https://cellmodelpassports.sanger.ac.uk/passports/SIDM00890
Set type: cell line
Association: gene-cell line associations by differential expression of genes across cell lines
Measurement: protein expression by mass spectrometry

Higher abundance (100):
CDK5, TCF25, GSN, BECN1, MRPS10, NES, STIM2, RASA1, CYP51A1, GGH, DGCR8, UBE2H, DSN1, DLD, TNPO3, BTAF1, PON2, CSRP1, SLC4A2, GNB2, TRBV7-1, LANCL1, CHCHD3, SCARB1, EPHB4,
CPQ, STXBP1, SLC12A9, SLC1A4, ADGRG1, SYPL1, CALU, POLR3B, TMUB1, DNAJB6, RHEB, RNPEP, PRKAR1A, DUSP12, HEXB, GLUD1, NUP50, PTPN12, RAD18, DHRS1, TOPBP1, MTPN, IFI16, LDHAL6B, UBE2T,
NME7, ZC3H7A, TMX4, MAP2K6, ACO2, VKORC1, KIF23, RBM28, ALDH1A2, ADNP, FIP1L1, PCIF1, LRCH4, CDK13, ABCF2, CDC73, HSF1, PDK1, SYNGR1, BTNL8, HEXIM1, NR2F6, ESYT2, PRPH, MSH3,
SDCBP, WDFY1, SRPK2, MEPCE, YWHAG, GFER, DNAAF10, PYGB, NOM1, GNE, SERPINE2, QRSL1, RYBP, CSRP2, IGSF8, ACSL3, PCF11, SYNM, EZH2, QDPR, BUD31, AGK, SND1, MIB1, CNP

Lower abundance (97):
- ABCB8 (ATP binding cassette subfamily B member 8)
- ADI1 (acireductone dioxygenase 1)
- AK3 (adenylate kinase 3)
- ALDH5A1 (aldehyde dehydrogenase 5 family member A1)
- ANKMY2 (ankyrin repeat and MYND domain containing 2)
- ARPC1A (actin related protein 2/3 complex subunit 1A)
- BCAT2 (branched chain amino acid transaminase 2)
- BCL2L1 (BCL2 like 1)
- BCL7C (BAF chromatin remodeling complex subunit BCL7C)
- CAB39 (calcium binding protein 39)
- CCAR2 (cell cycle and apoptosis regulator 2)
- CCDC117 (coiled-coil domain containing 117)
- CCDC6 (coiled-coil domain containing 6)
- CHD2 (chromodomain helicase DNA binding protein 2)
- CHMP6 (charged multivesicular body protein 6)
- CHPF (chondroitin polymerizing factor)
- CIROZ (ciliated left-right organizer protein containing ZP-N domains)
- CKS1B (CDC28 protein kinase regulatory subunit 1B)
- CNTN5 (contactin 5)
- CPSF3 (cleavage and polyadenylation specific factor 3)
- CRCP (CGRP receptor component)
- DPP9 (dipeptidyl peptidase 9)
- EGFR (epidermal growth factor receptor)
- EMC9 (ER membrane protein complex subunit 9)
- EML1 (EMAP like 1)
- ERCC4 (ERCC excision repair 4, endonuclease catalytic subunit)
- ERLIN2 (ER lipid raft associated 2)
- FADD (Fas associated via death domain)
- FADS2 (fatty acid desaturase 2)
- FNTA (farnesyltransferase, CAAX box, subunit alpha)
- GGA2 (golgi associated, gamma adaptin ear containing, ARF binding protein 2)
- GID8 (GID complex subunit 8 homolog)
- GOSR1 (golgi SNAP receptor complex member 1)
- GPATCH8 (G-patch domain containing 8)
- GPR45 (G protein-coupled receptor 45)
- GSTA3 (glutathione S-transferase alpha 3)
- HOXB9 (homeobox B9)
- HSCB (HscB mitochondrial iron-sulfur cluster cochaperone)
- HSD17B8 (hydroxysteroid 17-beta dehydrogenase 8)
- INPP5F (inositol polyphosphate-5-phosphatase F)
- INVS (inversin)
- ISOC1 (isochorismatase domain containing 1)
- ITGB4 (integrin subunit beta 4)
- KIF3A (kinesin family member 3A)
- KMT2D (lysine methyltransferase 2D)
- LARP4B (La ribonucleoprotein 4B)
- LOC442389
- MAN2A1 (mannosidase alpha class 2A member 1)
- MAP7D3 (MAP7 domain containing 3)
- MASTL (microtubule associated serine/threonine kinase like)
- MEA1 (male-enhanced antigen 1)
- MED6 (mediator complex subunit 6)
- MKLN1 (muskelin 1)
- MON2 (MON2 regulator of endosome-to-Golgi trafficking)
- MRPL4 (mitochondrial ribosomal protein L4)
- MTPAP (mitochondrial poly(A) polymerase)
- NIPBL (NIPBL cohesin loading factor)
- NLRP1 (NLR family pyrin domain containing 1)
- NOL9 (nucleolar protein 9)
- NR2C2AP (nuclear receptor 2C2 associated protein)
- NUCLEOLIN (nucleolin multifunctional protein)
- OXR1 (oxidation resistance 1)
- PALS1 (protein associated with LIN7 1, MAGUK p55 family member)
- PGP (phosphoglycolate phosphatase)
- PLAA (phospholipase A2 activating protein)
- PPP1R10 (protein phosphatase 1 regulatory subunit 10)
- PPWD1 (peptidylprolyl isomerase domain and WD repeat containing 1)
- PRDM15 (PR/SET domain 15)
- PTBP3 (polypyrimidine tract binding protein 3)
- PTPRK (protein tyrosine phosphatase receptor type K)
- PWWP2A (PWWP domain containing 2A)
- REL (REL proto-oncogene, NF-kB subunit)
- RPUSD2 (RNA pseudouridine synthase domain containing 2)
- SCARF2 (scavenger receptor class F member 2)
- SEMA3B (semaphorin 3B)
- SENP1 (SUMO specific peptidase 1)
- SFXN1 (sideroflexin 1)
- SHTN1 (shootin 1)
- SIDT1 (SID1 transmembrane family member 1)
- SP110 (SP110 nuclear body protein)
- SPOUT1 (SPOUT domain containing methyltransferase 1)
- STEAP3 (STEAP3 metalloreductase)
- STX4 (syntaxin 4)
- SYMPK (symplekin scaffold protein)
- TADA3 (transcriptional adaptor 3)
- TERF2 (telomeric repeat binding factor 2)
- TOX4 (TOX high mobility group box family member 4)
- TRIP12 (thyroid hormone receptor interactor 12)
- UPF3B (UPF3B regulator of nonsense mediated mRNA decay)
- USP16 (ubiquitin specific peptidase 16)
- USP33 (ubiquitin specific peptidase 33)
- USP48 (ubiquitin specific peptidase 48)
- VARS2 (valyl-tRNA synthetase 2, mitochondrial)
- VILL (villin like)
- WDR76 (WD repeat domain 76)
- ZNF346 (zinc finger protein 346)
- ZNHIT3 (zinc finger HIT-type containing 3)
